# peroxisome proliferator activated receptor binding

Organism: Homo sapiens
Source: miEAA, miRPathDB GO Molecular function mature

microRNAs (5):
- hsa-miR-15a-5p
- hsa-miR-185-5p
- hsa-miR-29b-3p
- hsa-miR-4756-5p
- hsa-miR-758-3p
